PMC2490815__F4
Homo sapiens, Harmonizome dataset PFOCR Pathway Figure Associations 2023

IL-12, IL-23 and IL-27 are heterodimeric cytokines signals through Jak-Stat pathway and induce Th1/Th17 differentiation and T-bet expression in T cells (Pathway Figure Optical Character Recognition, )

Study: PMC2490815
Link: https://pfocr.wikipathways.org/figures/PMC2490815__F4.html
Set type: pathway

Genes (7):
IFNG, IL12RB2, IL27, JAK2, STAT3, STAT4, TYK2
